abnormal interleukin level
Mus musculus (genes given as human orthologs), Harmonizome dataset MPO Gene-Phenotype Associations

deviation from the normal levels of soluble factors which stimulate growth-related activities of leukocytes as well as other cell types; they enhance cell proliferation and differentiation, DNA synthesis, secretion of other biologically active molecules and responses to immune and inflammatory stimuli (Mammalian Phenotype Ontology, MP_0008751)

Link: http://www.informatics.jax.org/searches/Phat.cgi?id=MP:0008751
Set type: phenotype
Association: gene-phenotype associations from phenotyping studies of knockout mice
Measurement: association by various assays depending on phenotype

Genes (208):
C3, NLRP6, CBS, PLA2G10, OLFM4, DUSP1, TRIM21, PTGER4, IL22, LYN, KIT, CCL13, SFTPA1, IL31RA, CARD11, PYCARD, SPP1, STAT4, F3, GNAI2, HRH4, USP18, STING1, LILRB4, TWIST2,
CTSE, MTA2, SPON2, IRAK2, ACE, IL2, HSPB8, ITGAL, TSLP, FCER1A, STAT6, HEXB, IL10, PRKAB1, NCKAP1L, BAG4, IFIH1, LAT2, CD28, NLRX1, CHRNA7, LIF, IER3, F2RL1, RORC,
MEFV, ICOS, BBS12, IRAK4, AHR, CD19, ARRB2, NFIL3, CRH, MAVS, NFKBIA, MIR122, CLEC7A, SLAMF6, RIOX2, IL10RA, MYD88, TYK2, CD14, ITGAD, CXCL6, POMC, OLR1, GATA1, SOCS1,
NFKB1, PILRB, FAS, PRF1, CASP4, IL4R, CXCR2, FOXP3, C5AR1, PARP1, NMU, ADORA2B, CASP12, TIPE2, TOLLIP, TRAFD1, SMAD3, CCR3, IL5, TBK1, AIM2, CLEC4D, FOS, CEBPB, IL1RN,
RELB, APEX1, IRF1, FOXN1, GBP5, OSMR, IL27RA, IL23A, TNFRSF10A, NFATC2IP, C3AR1, TRPM2, IL13RA1, SIRT3, TNFRSF1A, INPP5D, IL6R, CLIC4, NPY1R, ATG16L1, CAV1, PPIA, PCSK1, BRD2, SOCS2,
B2M, LDLR, RNF128, IFIT2, KRT1, IL13RA2, TICAM1, IFNGR1, IL12RB2, IL25, IL13, ASH1L, IL1B, RUNX3, GIMAP1-GIMAP5, LRRC4C, FLT3, PLCD1, LGALS3BP, MAP3K14, IL6, SCARB1, SMG1, UNC93B1, IFNAR1,
NLRC3, PELI1, TXNDC2, LEPR, TP53, ITGB2, STAT1, TBC1D23, MMP9, MARCHF7, IFNG, IL17A, IL6ST, CD44, IL1A, DHX58, IL1R1, RAB27A, IL21, TBX21, NFE2L2, RHBDD3, ING4, TLR4, CXCL16,
MC4R, ICAM1, TRADD, CTSC, TREM2, IL27, APBA3, NFKBIB, TNF, NLRP3, PTPN6, TLR8, TLR2, THBD, PGLYRP2, CLEC4E, VDR, ARID5A, HTRA2, TLR3, RAMP1, FASLG, STX11, SERPINE1, IL12A,
IL18, ENPP2, SIGLEC1, MEP1A, NCOA3, IRF5, PRKCE, NOD2
